Organism: Homo sapiens
Source: ChEA3 tissue library, all tissues
Content: genes co-expressed with the factor in samples of this tissue

Co-expressed genes (300):
ZNF579, BGLAP, TAC3, A1CF, ATP5PDP2, C5, ITIH2, SERPIND1, F5, ITIH3, PAH, APOH, F2, TF, SERPINA1, AGT, INHBC, ALB, TPRN, FGL1, APOC4-APOC2, F11, SERPINF2, HGD, CP,
ASGR2, AMBP, ASGR1, PROC, C2, SERPINA7, CPB2, SLC2A2, SLC38A3, C4A, UGT2B10, HNF4A, APOB, FYTTD1P1, FGA, BCRP3, FMO5, MTNR1B, CFI, APOA2, FTCD, FGB, UNCX, AHSG, SERPINA5,
C3, G6PC1, BAAT, F7, KNG1, MAT1A, SLC13A5, FGG, MLXIPL, ADH6, ORM2, ABCC6, ACSS3, ACSM2B, ITIH1, RELN, HPN, PIPOX, ARG1, MBL2, INSM1, ORM1, ACSM2A, C8B, AGXT,
SEMA4G, ANGPTL3, IGFBP1, C2orf72, SPAG11B, SERPINA11, DOP1A, PRODH2, VTN, ABCG5, F9, ITIH4, ABCG8, BHMT2, SMLR1, APOA5, PLG, HPR, UGT2B4, A2M, MAN1A1, GPC3, SLC38A4, APOM, HGFAC,
HLF, ABCC2, C8A, RP11-407N17.3, GCKR, CFHR5, MST1, AFM, NPTX2, ANG, HABP2, SERPINA3, COL27A1, MST1P2, SLC17A4, EHHADH, KIF3B, TMPRSS6, INHBE, CFHR3, CYP2C9, DGKK, CFHR1, HP, F13B,
SERPINA4, KLB, TMEM260, LHX1, CRYAA, GJB1, PEG3, SERPINA10, ABCB4, C4B_2, ADH4, HYAL1, HRG, ACSM5, DPYS, BPIFB2, MTND4P20, RP11-404G16.2, PRKCG, C6, GC, HPD, RGN, GBP7, NR1H4,
CYP2C8, SARDH, RBP4, ACADSB, SLCO1B1, UNC79, SLC22A7, CFHR2, HAO1, ONECUT3, AGTR1, C4B, UGT2B7, NR0B2, RP11-35N6.6, CFB, MST1L, CFHR4, CFH, PCSK6, F10, SLC22A1, ACSL4, SAA4, SLC30A10,
CPN2, AKR1C4, TDO2, CHN2, AC011753.6, SERPINC1, RP5-966M1.6, SEC16B, CPE, C4BPA, ABCB11, NPC1L1, MATN3, DMGDH, NADK2, ARHGEF9, ALDH4A1, AOX1, IGF2, A1BG, TAT, CYP4A11, CYP3A7, ARSL, HNMT,
NFATC2IP, APOC2, FGF12, YJEFN3, PON1, CYP4A22, APOC3, ENTPD5, AGFG2, HPX, CYP8B1, BHMT, VWCE, CHDH, SPP2, APCS, ACOX2, C3P1, C9, HAL, MYO6, PKD1L1, DUSP9, NKD1, MBNL3,
UGT1A4, CDKN1C, FGFR4, PGLYRP2, RNFT2, CTC-470C15.1, RP5-828K20.1, SULT2A1, SLC22A9, APOC1, SLC39A14, RPS6KA3, SANBR, UGT2B27P, SLC17A2, DHRS2, ZNF704, UGT1A1, ADH1A, PLGLB2, ANGPTL8, UROC1, TFR2, MYLK3, CYP3A5,
ONECUT1, ENPP1, ST18, KLHL35, TM4SF5, RP11-903H12.5, APOF, TMEM181, MAOB, UGT1A9, UGT2B15, PRKAB2, ABCC6P1, SELENOP, ELOVL2, ACOT12, PROS1, ATRN, RP4-608O15.3, MYORG, ABAT, CPN1, FARP1, FABP1, C4BPB,
CELSR3, SLC25A47, GATM, HSD17B6, ZKSCAN1, ETV1, AGXT2, CYP2C18, F12, RALGAPA1, CACNA1A, VIP, SNTB2, GNRHR2, ABCC6P2, EHBP1, GYS2, TMEM132D, SLC27A5, KCNJ6, CHRD, MAP6, NR1I2, ABCA6, ZNF585B

Transcription factor: PROX1 (prospero homeobox 1)
